Phenotype: resistance to chemicals: decreased (chromium trioxide) (part 1 of 2)
Species: Saccharomyces cerevisiae S288C
Database: Saccharomyces Genome Database phenotype annotations
Parent terms: is a resistance to chemicals: decreased

Genes whose perturbation gives this phenotype (204):
- CIR2: null, homozygous diploid, systematic mutation set, growth impaired by at least 50% relative to wt upon exposure to hexavalent chromium [Cr(vi)] PMID:27146641
- SRB8: null, homozygous diploid, systematic mutation set, growth impaired by at least 50% relative to wt upon exposure to hexavalent chromium [Cr(vi)] PMID:27146641
- RAD51: null, homozygous diploid, systematic mutation set, growth impaired by at least 50% relative to wt upon exposure to hexavalent chromium [Cr(vi)] PMID:27146641
- SLY41: null, homozygous diploid, systematic mutation set, growth impaired by at least 50% relative to wt upon exposure to hexavalent chromium [Cr(vi)] PMID:27146641
- TOM7: null, homozygous diploid, systematic mutation set, growth impaired by at least 50% relative to wt upon exposure to hexavalent chromium [Cr(vi)] PMID:27146641
- KAR9: null, homozygous diploid, systematic mutation set, growth impaired by at least 50% relative to wt upon exposure to hexavalent chromium [Cr(vi)] PMID:27146641
- FMP32 (Fmp32p): null, homozygous diploid, systematic mutation set, growth impaired by at least 50% relative to wt upon exposure to hexavalent chromium [Cr(vi)] PMID:27146641
- GYL1: null, homozygous diploid, systematic mutation set, growth impaired by at least 50% relative to wt upon exposure to hexavalent chromium [Cr(vi)] PMID:27146641
- NPC2: null, homozygous diploid, systematic mutation set, growth impaired by at least 50% relative to wt upon exposure to hexavalent chromium [Cr(vi)] PMID:27146641
- CTL1: null, homozygous diploid, systematic mutation set, growth impaired by at least 50% relative to wt upon exposure to hexavalent chromium [Cr(vi)] PMID:27146641
- ELM1: null, homozygous diploid, systematic mutation set, growth impaired by at least 50% relative to wt upon exposure to hexavalent chromium [Cr(vi)] PMID:27146641
- SAM3: null, homozygous diploid, systematic mutation set, growth impaired by at least 50% relative to wt upon exposure to hexavalent chromium [Cr(vi)] PMID:27146641
- RAD59: null, homozygous diploid, systematic mutation set, growth impaired by at least 50% relative to wt upon exposure to hexavalent chromium [Cr(vi)] PMID:27146641
- YAT2: null, homozygous diploid, systematic mutation set, growth impaired by at least 50% relative to wt upon exposure to hexavalent chromium [Cr(vi)] PMID:27146641
- YCR087W: null, homozygous diploid, systematic mutation set, growth impaired by at least 50% relative to wt upon exposure to hexavalent chromium [Cr(vi)] PMID:27146641
- SMI1 (Smi1p): null, homozygous diploid, systematic mutation set, growth impaired by at least 50% relative to wt upon exposure to hexavalent chromium [Cr(vi)] PMID:27146641
- GPM2: null, homozygous diploid, systematic mutation set, growth impaired by at least 50% relative to wt upon exposure to hexavalent chromium [Cr(vi)] PMID:27146641
- RTT107: null, homozygous diploid, systematic mutation set, growth impaired by at least 50% relative to wt upon exposure to hexavalent chromium [Cr(vi)] PMID:27146641
- VTA1: null, homozygous diploid, systematic mutation set, growth impaired by at least 50% relative to wt upon exposure to hexavalent chromium [Cr(vi)] PMID:27146641
- RPL34A: null, homozygous diploid, systematic mutation set, growth impaired by at least 50% relative to wt upon exposure to hexavalent chromium [Cr(vi)] PMID:27146641
- YER034W: null, homozygous diploid, systematic mutation set, growth impaired by at least 50% relative to wt upon exposure to hexavalent chromium [Cr(vi)] PMID:27146641
- RPL20A: null, homozygous diploid, systematic mutation set, growth impaired by at least 50% relative to wt upon exposure to hexavalent chromium [Cr(vi)] PMID:27146641
- ISC1: null, homozygous diploid, systematic mutation set, growth impaired by at least 50% relative to wt upon exposure to hexavalent chromium [Cr(vi)] PMID:27146641
- MTF1: null, homozygous diploid, systematic mutation set, growth impaired by at least 50% relative to wt upon exposure to hexavalent chromium [Cr(vi)] PMID:27146641
- AGX1: null, homozygous diploid, systematic mutation set, growth impaired by at least 50% relative to wt upon exposure to hexavalent chromium [Cr(vi)] PMID:27146641
- DRS2: null, homozygous diploid, systematic mutation set, growth impaired by at least 50% relative to wt upon exposure to hexavalent chromium [Cr(vi)] PMID:27146641
- AFT1: null, homozygous diploid, systematic mutation set, growth impaired by at least 50% relative to wt upon exposure to hexavalent chromium [Cr(vi)] PMID:27146641
- SKI3: null, homozygous diploid, systematic mutation set, growth impaired by at least 50% relative to wt upon exposure to hexavalent chromium [Cr(vi)] PMID:27146641
- DPB3: null, homozygous diploid, systematic mutation set, growth impaired by at least 50% relative to wt upon exposure to hexavalent chromium [Cr(vi)] PMID:27146641
- YPR059C: null, homozygous diploid, systematic mutation set, growth impaired by at least 50% relative to wt upon exposure to hexavalent chromium [Cr(vi)] PMID:27146641
- MED1: null, homozygous diploid, systematic mutation set, growth impaired by at least 50% relative to wt upon exposure to hexavalent chromium [Cr(vi)] PMID:27146641
- ICL1: null, homozygous diploid, systematic mutation set, growth impaired by at least 50% relative to wt upon exposure to hexavalent chromium [Cr(vi)] PMID:27146641
- APL5 (Apl5p): null, homozygous diploid, systematic mutation set, growth impaired by at least 50% relative to wt upon exposure to hexavalent chromium [Cr(vi)] PMID:27146641
- AGE2: null, homozygous diploid, systematic mutation set, growth impaired by at least 50% relative to wt upon exposure to hexavalent chromium [Cr(vi)] PMID:27146641
- SEM1: null, homozygous diploid, systematic mutation set, growth impaired by at least 50% relative to wt upon exposure to hexavalent chromium [Cr(vi)] PMID:27146641
- SPT21: null, homozygous diploid, systematic mutation set, growth impaired by at least 50% relative to wt upon exposure to hexavalent chromium [Cr(vi)] PMID:27146641
- UBP3: null, homozygous diploid, systematic mutation set, growth impaired by at least 50% relative to wt upon exposure to hexavalent chromium [Cr(vi)] PMID:27146641
- DID4: null, homozygous diploid, systematic mutation set, growth impaired by at least 50% relative to wt upon exposure to hexavalent chromium [Cr(vi)] PMID:27146641
- MMS1: null, homozygous diploid, systematic mutation set, growth impaired by at least 50% relative to wt upon exposure to hexavalent chromium [Cr(vi)] PMID:27146641
- RPS24A: null, homozygous diploid, systematic mutation set, growth impaired by at least 50% relative to wt upon exposure to hexavalent chromium [Cr(vi)] PMID:27146641
- RPL15B: null, homozygous diploid, systematic mutation set, growth impaired by at least 50% relative to wt upon exposure to hexavalent chromium [Cr(vi)] PMID:27146641
- LEO1: null, homozygous diploid, systematic mutation set, growth impaired by at least 50% relative to wt upon exposure to hexavalent chromium [Cr(vi)] PMID:27146641
- RAD52: null, homozygous diploid, systematic mutation set, growth impaired by at least 50% relative to wt upon exposure to hexavalent chromium [Cr(vi)] PMID:27146641
- HBS1: null, homozygous diploid, systematic mutation set, growth impaired by at least 50% relative to wt upon exposure to hexavalent chromium [Cr(vi)] PMID:27146641
- CHZ1: null, homozygous diploid, systematic mutation set, growth impaired by at least 50% relative to wt upon exposure to hexavalent chromium [Cr(vi)] PMID:27146641
- TUS1: null, homozygous diploid, systematic mutation set, growth impaired by at least 50% relative to wt upon exposure to hexavalent chromium [Cr(vi)] PMID:27146641
- FYV10 (glucose-induced degradation complex subunit FYV10): null, homozygous diploid, systematic mutation set, growth impaired by at least 50% relative to wt upon exposure to hexavalent chromium [Cr(vi)] PMID:27146641
- CTS1: null, homozygous diploid, systematic mutation set, growth impaired by at least 50% relative to wt upon exposure to hexavalent chromium [Cr(vi)] PMID:27146641
- YER084W: null, homozygous diploid, systematic mutation set, growth impaired by at least 50% relative to wt upon exposure to hexavalent chromium [Cr(vi)] PMID:27146641
- FET5: null, homozygous diploid, systematic mutation set, growth impaired by at least 50% relative to wt upon exposure to hexavalent chromium [Cr(vi)] PMID:27146641
- YDR048C: null, homozygous diploid, systematic mutation set, growth impaired by at least 50% relative to wt upon exposure to hexavalent chromium [Cr(vi)] PMID:27146641
- VPS41: null, homozygous diploid, systematic mutation set, growth impaired by at least 50% relative to wt upon exposure to hexavalent chromium [Cr(vi)] PMID:27146641
- SLT2: null, homozygous diploid, systematic mutation set, growth impaired by at least 50% relative to wt upon exposure to hexavalent chromium [Cr(vi)] PMID:27146641
- VPS29: null, homozygous diploid, systematic mutation set, growth impaired by at least 50% relative to wt upon exposure to hexavalent chromium [Cr(vi)] PMID:27146641
- PEP12: null, homozygous diploid, systematic mutation set, growth impaired by at least 50% relative to wt upon exposure to hexavalent chromium [Cr(vi)] PMID:27146641
- BDF2: null, homozygous diploid, systematic mutation set, growth impaired by at least 50% relative to wt upon exposure to hexavalent chromium [Cr(vi)] PMID:27146641
- NUR1 (Nur1p): null, homozygous diploid, systematic mutation set, growth impaired by at least 50% relative to wt upon exposure to hexavalent chromium [Cr(vi)] PMID:27146641
- GPA2: null, homozygous diploid, systematic mutation set, growth impaired by at least 50% relative to wt upon exposure to hexavalent chromium [Cr(vi)] PMID:27146641
- YCR087C-A: null, homozygous diploid, systematic mutation set, growth impaired by at least 50% relative to wt upon exposure to hexavalent chromium [Cr(vi)] PMID:27146641
- BCK1: null, homozygous diploid, systematic mutation set, growth impaired by at least 50% relative to wt upon exposure to hexavalent chromium [Cr(vi)] PMID:27146641
- JID1: null, homozygous diploid, systematic mutation set, growth impaired by at least 50% relative to wt upon exposure to hexavalent chromium [Cr(vi)] PMID:27146641
- LTE1: null, homozygous diploid, systematic mutation set, growth impaired by at least 50% relative to wt upon exposure to hexavalent chromium [Cr(vi)] PMID:27146641
- CSA1: null, homozygous diploid, systematic mutation set, growth impaired by at least 50% relative to wt upon exposure to hexavalent chromium [Cr(vi)] PMID:27146641
- ASC1: null, homozygous diploid, systematic mutation set, growth impaired by at least 50% relative to wt upon exposure to hexavalent chromium [Cr(vi)] PMID:27146641
- IMP1: null, homozygous diploid, systematic mutation set, growth impaired by at least 50% relative to wt upon exposure to hexavalent chromium [Cr(vi)] PMID:27146641
- FPS1: null, homozygous diploid, systematic mutation set, growth impaired by at least 50% relative to wt upon exposure to hexavalent chromium [Cr(vi)] PMID:27146641
- MDM31: null, homozygous diploid, systematic mutation set, growth impaired by at least 50% relative to wt upon exposure to hexavalent chromium [Cr(vi)] PMID:27146641
- VPS28 (ESCRT-I subunit protein VPS28): null, homozygous diploid, systematic mutation set, growth impaired by at least 50% relative to wt upon exposure to hexavalent chromium [Cr(vi)] PMID:27146641
- PER1: null, homozygous diploid, systematic mutation set, growth impaired by at least 50% relative to wt upon exposure to hexavalent chromium [Cr(vi)] PMID:27146641
- SRB5 (Srb5p): null, homozygous diploid, systematic mutation set, growth impaired by at least 50% relative to wt upon exposure to hexavalent chromium [Cr(vi)] PMID:27146641
- REV1: null, homozygous diploid, systematic mutation set, growth impaired by at least 50% relative to wt upon exposure to hexavalent chromium [Cr(vi)] PMID:27146641
- URE2: null, homozygous diploid, systematic mutation set, growth impaired by at least 50% relative to wt upon exposure to hexavalent chromium [Cr(vi)] PMID:27146641
- RAS2: null, homozygous diploid, systematic mutation set, growth impaired by at least 50% relative to wt upon exposure to hexavalent chromium [Cr(vi)] PMID:27146641
- AIM29: null, homozygous diploid, systematic mutation set, growth impaired by at least 50% relative to wt upon exposure to hexavalent chromium [Cr(vi)] PMID:27146641
- AAH1 (adenine deaminase): null, homozygous diploid, systematic mutation set, growth impaired by at least 50% relative to wt upon exposure to hexavalent chromium [Cr(vi)] PMID:27146641
- YLR374C: null, homozygous diploid, systematic mutation set, growth impaired by at least 50% relative to wt upon exposure to hexavalent chromium [Cr(vi)] PMID:27146641
- PMR1: null, homozygous diploid, systematic mutation set, growth impaired by at least 50% relative to wt upon exposure to hexavalent chromium [Cr(vi)] PMID:27146641
- BLM10: null, homozygous diploid, systematic mutation set, growth impaired by at least 50% relative to wt upon exposure to hexavalent chromium [Cr(vi)] PMID:27146641
- HVG1: null, homozygous diploid, systematic mutation set, growth impaired by at least 50% relative to wt upon exposure to hexavalent chromium [Cr(vi)] PMID:27146641
- RPS17A: null, homozygous diploid, systematic mutation set, growth impaired by at least 50% relative to wt upon exposure to hexavalent chromium [Cr(vi)] PMID:27146641
- VPS25 (ESCRT-II subunit protein VPS25): null, homozygous diploid, systematic mutation set, growth impaired by at least 50% relative to wt upon exposure to hexavalent chromium [Cr(vi)] PMID:27146641
- PEP3: null, homozygous diploid, systematic mutation set, growth impaired by at least 50% relative to wt upon exposure to hexavalent chromium [Cr(vi)] PMID:27146641
- MEI4: null, homozygous diploid, systematic mutation set, growth impaired by at least 50% relative to wt upon exposure to hexavalent chromium [Cr(vi)] PMID:27146641
- MRPL33: null, homozygous diploid, systematic mutation set, growth impaired by at least 50% relative to wt upon exposure to hexavalent chromium [Cr(vi)] PMID:27146641
- FIT3: null, homozygous diploid, systematic mutation set, growth impaired by at least 50% relative to wt upon exposure to hexavalent chromium [Cr(vi)] PMID:27146641
- PMT5: null, homozygous diploid, systematic mutation set, growth impaired by at least 50% relative to wt upon exposure to hexavalent chromium [Cr(vi)] PMID:27146641
- BIL1: null, homozygous diploid, systematic mutation set, growth impaired by at least 50% relative to wt upon exposure to hexavalent chromium [Cr(vi)] PMID:27146641
- VPS4: null, homozygous diploid, systematic mutation set, growth impaired by at least 50% relative to wt upon exposure to hexavalent chromium [Cr(vi)] PMID:27146641
- GCR2: null, homozygous diploid, systematic mutation set, growth impaired by at least 50% relative to wt upon exposure to hexavalent chromium [Cr(vi)] PMID:27146641
- DOA4: null, homozygous diploid, systematic mutation set, growth impaired by at least 50% relative to wt upon exposure to hexavalent chromium [Cr(vi)] PMID:27146641
- PEX19: null, homozygous diploid, systematic mutation set, growth impaired by at least 50% relative to wt upon exposure to hexavalent chromium [Cr(vi)] PMID:27146641
- RPL42B: null, homozygous diploid, systematic mutation set, growth impaired by at least 50% relative to wt upon exposure to hexavalent chromium [Cr(vi)] PMID:27146641
- ACA1: null, homozygous diploid, systematic mutation set, growth impaired by at least 50% relative to wt upon exposure to hexavalent chromium [Cr(vi)] PMID:27146641
- ELP6: null, homozygous diploid, systematic mutation set, growth impaired by at least 50% relative to wt upon exposure to hexavalent chromium [Cr(vi)] PMID:27146641
- TPP1: null, homozygous diploid, systematic mutation set, growth impaired by at least 50% relative to wt upon exposure to hexavalent chromium [Cr(vi)] PMID:27146641
- FAR7: null, homozygous diploid, systematic mutation set, growth impaired by at least 50% relative to wt upon exposure to hexavalent chromium [Cr(vi)] PMID:27146641
- THI3: null, homozygous diploid, systematic mutation set, growth impaired by at least 50% relative to wt upon exposure to hexavalent chromium [Cr(vi)] PMID:27146641
- LDB19: null, homozygous diploid, systematic mutation set, growth impaired by at least 50% relative to wt upon exposure to hexavalent chromium [Cr(vi)] PMID:27146641
- YHM2: null, homozygous diploid, systematic mutation set, growth impaired by at least 50% relative to wt upon exposure to hexavalent chromium [Cr(vi)] PMID:27146641
- RAD18: null, homozygous diploid, systematic mutation set, growth impaired by at least 50% relative to wt upon exposure to hexavalent chromium [Cr(vi)] PMID:27146641
- BUB1: null, homozygous diploid, systematic mutation set, growth impaired by at least 50% relative to wt upon exposure to hexavalent chromium [Cr(vi)] PMID:27146641
- VPH1: null, homozygous diploid, systematic mutation set, growth impaired by at least 50% relative to wt upon exposure to hexavalent chromium [Cr(vi)] PMID:27146641
